# 1,10-PHENANTHROLINE

Organism: Homo sapiens
Source: DGIdb

Targets (21):
- AR (androgen receptor): DTC
- ATAD5 (ATPase family AAA domain containing 5): DTC
- ATXN2 (ataxin 2): DTC
- BAZ2B (bromodomain adjacent to zinc finger domain 2B): DTC
- CBFB (core-binding factor subunit beta): DTC
- EHMT2 (euchromatic histone lysine methyltransferase 2): DTC
- HSP90AA1 (heat shock protein 90 alpha family class A member 1): DTC
- HSPB1 (heat shock protein family B (small) member 1): DTC
- HTT (huntingtin): DTC
- IDH1 (isocitrate dehydrogenase (NADP(+)) 1): DTC
- KDM4A (lysine demethylase 4A): DTC
- KDM4E (lysine demethylase 4E): DTC
- MAPT (microtubule associated protein tau): DTC
- MTOR (mechanistic target of rapamycin kinase): DTC
- NFE2L2 (NFE2 like bZIP transcription factor 2): DTC
- PPARD (peroxisome proliferator activated receptor delta): DTC
- RORC (RAR related orphan receptor C): DTC
- RUNX1 (RUNX family transcription factor 1): DTC
- TARDBP (TAR DNA binding protein): DTC
- TAS2R5 (taste 2 receptor member 5): agonist; GuideToPharmacology
- TP53 (tumor protein p53): DTC
